GO term: holo-[acyl-carrier-protein] synthase activity
Species: Mus musculus
Database: Gene Ontology annotations
Description: Catalysis of the reaction: CoA + substrate-serine = adenosine 3',5'-bisphosphate + substrate-serine-4'-phosphopantetheine. The transfer of the 4'-phosphopantetheine (Ppant) co-factor from coenzyme A to the hydroxyl side chain of the serine residue of acyl- or peptidyl-carrier protein (ACP or PCP) to convert them from the apo to the holo form.
Identifier: GO:0008897
Synonyms: 4'-phosphopantetheinyltransferase activity; alpha-aminoadipate reductase phosphopantetheinyl transferase activity; phosphopantetheinyltransferase activity
Parent terms: is a phosphotransferase activity, for other substituted phosphate groups
Aspect: molecular function
Evidence codes: IBA biological aspect of ancestor; IEA electronic annotation; ISO sequence orthology; ISS sequence or structural similarity

Genes annotated directly (1):
- Aasdhppt (aminoadipate-semialdehyde dehydrogenase-phosphopantetheinyl transferase): enables, IEA; ISS; IBA; ISO
